# PMC6042708-pone.0199349.s005.xlsx-p70s6K RPS6KB1-Gene Name RPS6KB1

Organism: Homo sapiens
Source: Enrichr library Rummagene kinases
Set type: gene sets mined from supplementary tables of open-access papers
Resource: https://rummagene.com/

Genes (48):
- ITPR1 (inositol 1,4,5-trisphosphate receptor type 1)
- PTPN1 (protein tyrosine phosphatase non-receptor type 1)
- CCDC88A (coiled-coil and HOOK domain protein 88A)
- EIF4G2 (eukaryotic translation initiation factor 4 gamma 2)
- SLC38A1 (solute carrier family 38 member 1)
- PAK4 (p21 (RAC1) activated kinase 4)
- CUL4A (cullin 4A)
- CARHSP1 (calcium regulated heat stable protein 1)
- BAD (BCL2 associated agonist of cell death)
- CAMKK2 (calcium/calmodulin dependent protein kinase kinase 2)
- ARHGEF7 (Rho guanine nucleotide exchange factor 7)
- EIF4B (eukaryotic translation initiation factor 4B)
- PAK2 (p21 (RAC1) activated kinase 2)
- EIF3A (eukaryotic translation initiation factor 3 subunit A)
- ARAF (A-Raf proto-oncogene, serine/threonine kinase)
- NF1 (neurofibromin 1)
- TBC1D1 (TBC1 domain family member 1)
- CAD (carbamoyl-phosphate synthetase 2, aspartate transcarbamylase, and dihydroorotase)
- CDK17 (cyclin dependent kinase 17)
- PIKFYVE (phosphoinositide kinase, FYVE-type zinc finger containing)
- ZNF395 (zinc finger protein 395)
- ATXN2 (ataxin 2)
- IRS1 (insulin receptor substrate 1)
- NDRG2 (NDRG family member 2)
- KHDRBS1 (KH RNA binding domain containing, signal transduction associated 1)
- SUFU (SUFU negative regulator of hedgehog signaling)
- PEA15 (proliferation and apoptosis adaptor protein 15)
- MYCBP2 (MYC binding protein 2)
- DKC1 (dyskerin pseudouridine synthase 1)
- AIFM1 (apoptosis inducing factor mitochondria associated 1)
- RABEP1 (rabaptin, RAB GTPase binding effector protein 1)
- ATM (ATM serine/threonine kinase)
- NCOR2 (nuclear receptor corepressor 2)
- RAF1 (Raf-1 proto-oncogene, serine/threonine kinase)
- UBR5 (ubiquitin protein ligase E3 component n-recognin 5)
- EIF3B (eukaryotic translation initiation factor 3 subunit B)
- RPS6 (ribosomal protein S6)
- FLCN (folliculin)
- PDCD4 (programmed cell death 4)
- PPP2R5D (protein phosphatase 2 regulatory subunit B'delta)
- RICTOR (RPTOR independent companion of MTOR complex 2)
- NCK1 (NCK adaptor protein 1)
- TSC2 (TSC complex subunit 2)
- MAPK14 (mitogen-activated protein kinase 14)
- PDE3B (phosphodiesterase 3B)
- SETD2 (SET domain containing 2, histone lysine methyltransferase)
- FOXO3 (forkhead box O3)
- TBC1D4 (TBC1 domain family member 4)

Study: PMC6042708
